Gene list: benzyl
Species: Homo sapiens
Database: Harmonizome dataset GeneRIF Biological Term Annotations
Set type: biological term
Association: gene-biological term associations from literature-supported statements describing functions of genes
Measurement: association by literature curation

Genes (12):
- AIFM1 (apoptosis inducing factor mitochondria associated 1)
- CASP1 (caspase 1)
- AHR (aryl hydrocarbon receptor)
- XIAP (X-linked inhibitor of apoptosis)
- MGMT (O-6-methylguanine-DNA methyltransferase)
- CYP1B1 (cytochrome P450 family 1 subfamily B member 1)
- ENDOG (endonuclease G)
- LEF1 (lymphoid enhancer binding factor 1)
- RAC1 (Rac family small GTPase 1)
- TNFRSF10A (TNF receptor superfamily member 10a)
- GSTP1 (glutathione S-transferase pi 1)
- STAT3 (signal transducer and activator of transcription 3)
